Disease: Baller-Gerold syndrome
Species: Rattus norvegicus
Database: Alliance of Genome Resources disease annotations
Description: A synostosis characterized by coronal craniosynostosis, short stature, and aplasia or hypoplasia of the radial bone.
Identifier: DOID:0050654
Synonyms: BGS; craniosynostosis-radial aplasia syndrome; craniosynostosis with radial defects
Parent terms: is a syndrome; is a craniosynostosis
Evidence codes: IEA electronic annotation

Associated genes (1):
- Recql4 (RecQ like helicase 4): implicated via orthology, IEA based on RECQL4 (Hsa), Recql4 (Mmu)
